positive regulation of mitotic recombination
Canis lupus familiaris, Gene Ontology annotations

Any process that activates or increases the frequency, rate or extent of DNA recombination during mitosis.

Identifier: GO:0045951
Synonyms: up regulation of mitotic recombination; up-regulation of mitotic recombination; upregulation of mitotic recombination
Parent terms: is a regulation of mitotic recombination; is a positive regulation of DNA recombination
Regulates: positively regulates mitotic recombination
Aspect: biological process
Evidence codes: IEA electronic annotation

Genes annotated directly (1):
- ERCC2 (ERCC excision repair 2, TFIIH core complex helicase subunit): involved in, IEA
